Organism: Drosophila melanogaster
Source: FlyBase gene groups

Members (4):
- Scsalpha1 (Succinyl-coenzyme A synthetase alpha subunit 1)
- Scsalpha2 (Succinyl-coenzyme A synthetase alpha subunit 2)
- ScsbetaA (Succinyl-coenzyme A synthetase beta subunit, ADP-forming)
- ScsbetaG (Succinyl-coenzyme A synthetase beta subunit, GDP-forming)

Gene group: Succinyl-coa synthetases (SUCL)
Identifier: FBgg0000836
Parent terms: subgroup of Carbon-sulfur ligases (CSLIG)
